GO term: phosphatidylinositol 3-kinase catalytic subunit binding
Species: Sus scrofa
Database: Gene Ontology annotations
Description: Binding to the catalytic subunit of a phosphatidylinositol 3-kinase. The catalytic subunit catalyzes the addition of a phosphate group to an inositol lipid at the 3' position of the inositol ring.
Identifier: GO:0036313
Synonyms: PI3K catalytic subunit binding
Parent terms: is a kinase binding; is a phosphatidylinositol 3-kinase binding
Aspect: molecular function
Evidence codes: IEA electronic annotation

Genes annotated directly (1):
- SACK1B (scaffolding CK1 anchoring protein B): enables, IEA
